Organism: Danio rerio
Source: Gene Ontology annotations
Aspect: molecular function
Evidence codes: IBA biological aspect of ancestor; IEA electronic annotation; ISS sequence or structural similarity

Genes annotated directly (3):
- pycr3: enables, IEA; ISS; IBA
- pycr1a: enables, IEA
- pycr1b: enables, IEA

GO term: pyrroline-5-carboxylate reductase activity
Catalysis of the reaction: L-proline + NADP+ = 1-pyrroline-5-carboxylate + NADPH + H+.
Identifier: GO:0004735
Parent terms: is a oxidoreductase activity, acting on the CH-NH group of donors, NAD or NADP as acceptor
